SAGA complex assembly
Canis lupus familiaris, Gene Ontology annotations

The aggregation, arrangement and bonding together of a set of components to form a SAGA complex, a SAGA-type histone acetyltransferase complex that contains Spt8 (in budding yeast) or a homolog thereof.

Identifier: GO:0036285
Synonyms: SAGA complex formation
Parent terms: is a protein-containing complex assembly
Aspect: biological process
Evidence codes: IEA electronic annotation

Genes annotated directly (1):
- TAF10 (TATA-box binding protein associated factor 10): involved in, IEA
